Organism: Homo sapiens
Source: Enrichr library PFOCR Pathways 2023
Set type: genes read from a pathway figure of a published paper
Resource: https://pfocr.wikipathways.org/

Genes (26):
BTK NGF LTB EGF TRAF2 ATM LTBR CD14 LTA RELB CD40 TOE1 TRAF6 TRADD TRAF3 BLNK LBP DAO BCR LYN NLK LAT TRIM25 SYK CNTF
PLCG2

Gene list: PMC7181582 F7
Study: PMC7181582
